EXOCRINE GLAND
Homo sapiens, Enrichr library TISSUES Curated 2025

Set type: genes or proteins expressed in a tissue or cell type
Resource: https://tissues.jensenlab.org/Search

Genes (94):
- AFMID (arylformamidase)
- ALDH1A3 (aldehyde dehydrogenase 1 family member A3)
- ALDH3B2 (aldehyde dehydrogenase 3 family member B2)
- AMACR (alpha-methylacyl-CoA racemase)
- ANO9 (anoctamin 9)
- APOL2 (apolipoprotein L2)
- BPIFA2 (BPI fold containing family A member 2)
- BPIFB1 (BPI fold containing family B member 1)
- C1QTNF3 (C1q and TNF related 3)
- C5 (complement C5)
- CCDC102B (coiled-coil domain containing 102B)
- CD46 (CD46 molecule)
- CEP120 (centrosomal protein 120)
- CFAP73 (cilia and flagella associated protein 73)
- CLUH (CLUH binding protein of NUMT mRNA)
- CST4 (cystatin S)
- CST5 (cystatin D)
- DGCR8 (DGCR8 microprocessor complex subunit)
- DNAJC7 (DnaJ heat shock protein family (Hsp40) member C7)
- EDA (ectodysplasin A)
- EHMT2 (euchromatic histone lysine methyltransferase 2)
- EMC1 (ER membrane protein complex subunit 1)
- EXOSC6 (exosome component 6)
- FAM114A1 (family with sequence similarity 114 member A1)
- FBXW7 (F-box and WD repeat domain containing 7)
- FIGN (fidgetin, microtubule severing factor)
- FTH1 (ferritin heavy chain 1)
- FYB2 (FYN binding protein 2)
- GALNT1 (polypeptide N-acetylgalactosaminyltransferase 1)
- GALNT3 (polypeptide N-acetylgalactosaminyltransferase 3)
- GDPGP1 (GDP-D-glucose phosphorylase 1)
- GET3 (guided entry of tail-anchored proteins factor 3, ATPase)
- GPC1 (glypican 1)
- GSDMD (gasdermin D)
- H6PD (hexose-6-phosphate dehydrogenase/glucose 1-dehydrogenase)
- HOXA10 (homeobox A10)
- HSPB7 (heat shock protein family B (small) member 7)
- HTN1 (histatin 1)
- HTN3 (histatin 3)
- KDM3A (lysine demethylase 3A)
- KIF16B (kinesin family member 16B)
- KIF2A (kinesin family member 2A)
- KLK1 (kallikrein 1)
- LPO (lactoperoxidase)
- MEIS3 (Meis homeobox 3)
- MIGA1 (mitoguardin 1)
- MPP2 (MAGUK p55 scaffold protein 2)
- MTUS1 (microtubule associated scaffold protein 1)
- MUC19 (mucin 19, oligomeric (gene/pseudogene))
- MUC5B (mucin 5B, oligomeric mucus/gel-forming)
- MUC7 (mucin 7, secreted)
- MYO6 (myosin VI)
- NPHP3 (nephrocystin 3)
- OVOL1 (ovo like transcriptional repressor 1)
- PCNX4 (pecanex 4)
- PDS5A (PDS5 cohesin associated factor A)
- PHKG1 (phosphorylase kinase catalytic subunit gamma 1)
- PIWIL4 (piwi like RNA-mediated gene silencing 4)
- PM20D2 (peptidase M20 domain containing 2)
- POU6F1 (POU class 6 homeobox 1)
- PRH1 (proline rich protein HaeIII subfamily 1)
- PRH2 (proline rich protein HaeIII subfamily 2)
- PRKACB (protein kinase cAMP-activated catalytic subunit beta)
- PRR27 (proline rich 27)
- RILPL2 (Rab interacting lysosomal protein like 2)
- RNF150 (ring finger protein 150)
- RPL22 (ribosomal protein L22)
- RPRD2 (regulation of nuclear pre-mRNA domain containing 2)
- RPS17 (ribosomal protein S17)
- RTP2 (receptor transporter protein 2)
- SHLD3 (shieldin complex subunit 3)
- SHPRH (SNF2 histone linker PHD RING helicase)
- SIPA1L2 (signal induced proliferation associated 1 like 2)
- SIX2 (SIX homeobox 2)
- SLC12A8 (solute carrier family 12 member 8)
- SLC25A28 (solute carrier family 25 member 28)
- SLC7A6 (solute carrier family 7 member 6)
- SLPI (secretory leukocyte peptidase inhibitor)
- SMR3B (submaxillary gland androgen regulated protein 3B)
- SPRR3 (small proline rich protein 3)
- SPTY2D1 (SPT2 chromatin protein domain containing 1)
- ST3GAL1 (ST3 beta-galactoside alpha-2,3-sialyltransferase 1)
- TACR1 (tachykinin receptor 1)
- TEP1 (telomerase associated protein 1)
- THOC2 (THO complex subunit 2)
- TRAK1 (trafficking kinesin protein 1)
- TRIM7 (tripartite motif containing 7)
- TRIP11 (thyroid hormone receptor interactor 11)
- TSPAN9 (tetraspanin 9)
- VGLL4 (vestigial like family member 4)
- ZBTB7B (zinc finger and BTB domain containing 7B)
- ZMYND8 (zinc finger MYND-type containing 8)
- ZNF274 (zinc finger protein 274)
- ZNF766 (zinc finger protein 766)
